GO term: fat body development
Species: Drosophila melanogaster
Database: Gene Ontology annotations
Description: The process whose specific outcome is the progression of the fat body over time, from its formation to the mature structure. A fat body is an insect gland dorsal to the insect gut, with a function analogous to that of the vertebrate liver. It is a storage organ for fats, glycogen and protein and is a major site of intermediary metabolism.
Identifier: GO:0007503
Parent terms: is a animal organ development
Child terms with annotated genes: larval fat body development (3); adult fat body development (2)
Aspect: biological process
Evidence codes: IEA electronic annotation; IEP expression pattern; IMP mutant phenotype; TAS traceable author statement

Genes annotated directly (3):
- Six4 (Six4): involved in, IMP PMID:16595131
- srp (serpent): involved in, IEP PMID:8187633; IEP PMID:9012522
- svp (seven up): involved in, TAS PMID:9012522; IEA

Further genes annotated to more specific terms (5):
gbb Mmp1 Mmp2 SPARC Torsin
